hng1 (hinge1)
Drosophila melanogaster, TFLink, small- and large-scale evidence

Targets (96):
- adp (adipose)
- Afg3l2 (AFG3 like matrix AAA peptidase subunit 2)
- AGO1 (Argonaute-1)
- ALiX (ALG-2 interacting protein X)
- AMPdeam (AMP deaminase)
- Ank2 (Ankyrin 2)
- Ank2-RH
- Arfrp1 (ADP-ribosylation factor related protein 1)
- Asx (Additional sex combs)
- Atxn7 (Ataxin 7)
- btz (barentsz)
- btz-RB
- Bx42 (Bx42)
- CG10307 (uncharacterized protein)
- CG10512 (uncharacterized protein)
- CG10512-RA
- CG10517
- CG10802 (uncharacterized protein)
- CG10804 (uncharacterized protein)
- CG10854
- CG12219 (uncharacterized protein)
- CG14314 (uncharacterized protein)
- CG1648 (uncharacterized protein)
- CG16717 (uncharacterized protein)
- CG31495 (uncharacterized protein)
- CG32377-RA
- CG32626-RD
- CG33056-RE
- CG33155 (uncharacterized protein)
- CG33298 (uncharacterized protein)
- CG34033 (uncharacterized protein)
- CG34033-RA
- CG45049 (uncharacterized protein)
- CG5742 (uncharacterized protein)
- CG6574 (uncharacterized protein)
- CG7707 (uncharacterized protein)
- CG8001 (uncharacterized protein)
- Cht2 (Chitinase 2)
- COX7C (Cytochrome c oxidase subunit 7C)
- COX7CL (Cytochrome c oxidase subunit 7C-like)
- Cpsf160 (Cleavage and polyadenylation specificity factor 160)
- dup (double parked)
- frtz (fritz)
- fry (furry)
- Gdi (GDP dissociation inhibitor)
- Glys (Glycogen synthase)
- Hrs (Hepatocyte growth factor regulated tyrosine kinase substrate)
- Imp (IGF-II mRNA-binding protein)
- jog-RB
- kis (kismet)
- kis-RA
- kis-RC
- lap (like-AP180)
- larp (La related protein)
- mam (mastermind)
- mRpL32 (mitochondrial ribosomal protein L32)
- mRpL53 (mitochondrial ribosomal protein L53)
- mRRF1 (mitochondrial ribosome recycling factor 1)
- Nemp (Nuclear envelope integral membrane protein)
- NT5E-2 (Ecto-5'-nucleotidase 2)
- oys (oysgedart)
- pico (pico)
- Pino (Pinocchio)
- PMCA (plasma membrane calcium ATPase)
- Pur-alpha (Purine-rich binding protein-alpha)
- qless (qless)
- r (rudimentary)
- ras (raspberry)
- Rexo5 (RNA exonuclease 5)
- RN-tre (Related to the N terminus of tre oncogene)
- RNF220 (ring finger protein 220)
- RpS3A (Ribosomal protein S3A)
- Rtnl1 (Reticulon-like1)
- Rtnl1-RD
- santa-maria (scavenger receptor acting in neural tissue and majority of rhodopsin is absent)
- santa-maria-RA
- SerRS-m (Seryl-tRNA synthetase, mitochondrial)
- SmydA-8 (SET and MYND domain containing, arthropod-specific, member 8)
- Sox102F (Sox102F)
- spen (split ends)
- SRPK (SR Protein Kinase)
- SRPK-RA
- SRPK-RB
- SRPK-RC
- Targ1 (Terminal ADP-ribose protein glycohydrolase 1)
- Targ2 (Terminal ADP-ribose protein glycohydrolase 2)
- TBC1D23 (TBC1 domain family member 23)
- Tbce (Tubulin-binding cofactor E)
- Tbp (TATA binding protein)
- Tdg (Thymine DNA glycosylase)
- TER94 (Transitional endoplasmic reticulum 94)
- Thd1-RA
- thoc6 (thoc6)
- veil (veil)
- zfh2 (Zn finger homeodomain 2)
- zpg (zero population growth)
